(R)-2-hydroxyglutarate (NAD+) dehydrogenase activity
Aspergillus nidulans FGSC A4, Gene Ontology annotations

Catalysis of the reaction: (R)-2-hydroxyglutarate + NAD+ = 2-oxoglutarate + NADH + H+.

Identifier: GO:0120568
Parent terms: is a oxidoreductase activity, acting on the CH-OH group of donors, NAD or NADP as acceptor; is a (R)-2-hydroxyglutarate dehydrogenase activity
Aspect: molecular function
Evidence codes: IEA electronic annotation

Genes annotated directly (1):
- ANIA_08866 (D-3-phosphoglycerate dehydrogenase): enables, IEA
